selenium binding
Caenorhabditis elegans, Gene Ontology annotations

Binding to a selenium (Se) ion.

Identifier: GO:0008430
Parent terms: is a small molecule binding
Aspect: molecular function
Evidence codes: IEA electronic annotation

Genes annotated directly (2):
- semi-1 (Putative selenium-binding protein): enables, IEA
- semo-1 (Methanethiol oxidase): enables, IEA
